# Kawasaki disease

Organism: Xenopus tropicalis
Source: Alliance of Genome Resources disease annotations
Evidence codes: IEA electronic annotation

A lymphadenitis characterized by swelling of cervical lymph nodes in infants and young children and inflammation of medium-sized blood vessels and that symptoms of fever, congestion of ocular conjunctivae, reddening of lips, reddening of oral cavity, protuberance of tongue papillae and edema of extremities.

Associated genes (46):
- adipoq (adiponectin, C1Q and collagen domain containing): marker via orthology, IEA based on ADIPOQ (Hsa)
- apcs.2 (amyloid P component, serum, gene 2): implicated via orthology, IEA based on CRP (Hsa)
- apcs.3 (amyloid P component, serum gene 1): implicated via orthology, IEA based on CRP (Hsa)
- btn2a1 (butyrophilin subfamily 2 member A1): implicated via orthology, IEA based on BTNL2 (Hsa)
- btnl8 (butyrophilin like 8): implicated via orthology, IEA based on BTNL2 (Hsa)
- ccr2 (chemokine (C-C motif) receptor 2): implicated via orthology, IEA based on CCR5 (Hsa); IEA based on CCR2 (Hsa), CCR5 (Hsa)
- cd40 (CD40 molecule, TNF receptor superfamily member 5): implicated via orthology, IEA based on CD40 (Hsa)
- cd40lg (CD40 ligand (TNF superfamily, member 5, hyper-IgM syndrome)): implicated via orthology, IEA based on CD40LG (Hsa)
- clu (clusterin): marker via orthology, IEA based on CLU (Hsa)
- crp.1 (C-reactive protein, pentraxin-related, gene 1): implicated via orthology, IEA based on CRP (Hsa)
- crp.2 (C-reactive protein, pentraxin-related, gene 2): implicated via orthology, IEA based on CRP (Hsa)
- hmgb1 (high mobility group box 1): marker via orthology, IEA based on HMGB1 (Hsa)
- hmox1 (heme oxygenase 1): implicated via orthology, IEA based on HMOX1 (Hsa)
- hsp70 (heat shock 70kDa protein): implicated via orthology, IEA based on HSPA1A (Hsa), HSPA1L (Hsa)
- hspa1b (heat shock protein family A (Hsp70) member 1B): implicated via orthology, IEA based on HSPA1A (Hsa), HSPA1L (Hsa)
- hspa1l (heat shock protein family A (Hsp70) member 1 like): implicated via orthology, IEA based on HSPA1A (Hsa), HSPA1L (Hsa)
- il18 (interleukin 18 gene 1): implicated via orthology, IEA based on IL18 (Hsa) | marker via orthology, IEA based on IL18 (Hsa)
- il1b (interleukin 1 beta): marker via orthology, IEA based on IL1B (Hsa)
- kdrl (kinase insert domain receptor like): marker via orthology, IEA based on FLT1 (Hsa)
- LOC100485074 (butyrophilin subfamily 3 member A2): implicated via orthology, IEA based on BTNL2 (Hsa)
- LOC100485233 (putative selection and upkeep of intraepithelial T-cells protein 1 homolog): implicated via orthology, IEA based on BTNL2 (Hsa)
- LOC100494525 (butyrophilin-like protein 10): implicated via orthology, IEA based on BTNL2 (Hsa)
- LOC100495215 (selection and upkeep of intraepithelial T-cells protein 2-like): implicated via orthology, IEA based on BTNL2 (Hsa)
- LOC100495695 (butyrophilin-like protein 8): implicated via orthology, IEA based on BTNL2 (Hsa)
- LOC100495918 (C-type natriuretic peptide 1): marker via orthology, IEA based on NPPB (Hsa)
- LOC100496716 (interleukin-18): marker via orthology, IEA based on IL18 (Hsa) | implicated via orthology, IEA based on IL18 (Hsa)
- LOC100496798 (butyrophilin subfamily 1 member A1): implicated via orthology, IEA based on BTNL2 (Hsa)
- LOC100496876 (selection and upkeep of intraepithelial T-cells protein 2): implicated via orthology, IEA based on BTNL2 (Hsa)
- LOC100497039 (selection and upkeep of intraepithelial T-cells protein 2): implicated via orthology, IEA based on BTNL2 (Hsa)
- LOC100497195 (selection and upkeep of intraepithelial T-cells protein 2): implicated via orthology, IEA based on BTNL2 (Hsa)
- LOC101731430 (selection and upkeep of intraepithelial T-cells protein 2-like): implicated via orthology, IEA based on BTNL2 (Hsa)
- LOC101731445 (butyrophilin-like protein 10): implicated via orthology, IEA based on BTNL2 (Hsa)
- LOC101733331 (butyrophilin subfamily 3 member A2): implicated via orthology, IEA based on BTNL2 (Hsa)
- LOC101733514 (selection and upkeep of intraepithelial T-cells protein 1): implicated via orthology, IEA based on BTNL2 (Hsa)
- LOC101733573 (butyrophilin subfamily 3 member A2): implicated via orthology, IEA based on BTNL2 (Hsa)
- LOC101733623 (selection and upkeep of intraepithelial T-cells protein 2): implicated via orthology, IEA based on BTNL2 (Hsa)
- LOC105945166 (selection and upkeep of intraepithelial T-cells protein 1): implicated via orthology, IEA based on BTNL2 (Hsa)
- LOC105946938 (interleukin-1 beta-like): marker via orthology, IEA based on IL1B (Hsa)
- mbl2 (mannose binding lectin 2): implicated via orthology, IEA based on MBL2 (Hsa)
- mmp9.2 (matrix metallopeptidase 9 gene 2): marker via orthology, IEA based on MMP9 (Hsa)
- sell (selectin L): marker via orthology, IEA based on SELP (Hsa)
- selp (selectin P): marker via orthology, IEA based on SELP (Hsa)
- timp1 (TIMP metallopeptidase inhibitor 1): marker via orthology, IEA based on TIMP1 (Hsa)
- tnf (tumor necrosis factor): implicated via orthology, IEA based on TNF (Hsa)
- vegfa (vascular endothelial growth factor A): implicated via orthology, IEA based on VEGFA (Hsa)
- vegfb (vascular endothelial growth factor B): implicated via orthology, IEA based on VEGFA (Hsa)

Identifier: DOID:13378
Synonyms: acute febrile MCLS; acute febrile mucocutaneous lymph node syndrome; infantile polyarteritis; Kawasaki's disease; Kawasaki syndrome; KD
Parent terms: is a lymphadenitis; is a syndrome; is a vasculitis; is a vascular skin disease
